positive regulation of Rho protein signal transduction
Macaca mulatta, Gene Ontology annotations

Any process that activates or increases the frequency, rate or extent of Rho protein signal transduction.

Identifier: GO:0035025
Synonyms: up regulation of Rho protein signal transduction; up-regulation of Rho protein signal transduction; upregulation of Rho protein signal transduction
Parent terms: is a regulation of Rho protein signal transduction; is a positive regulation of small GTPase mediated signal transduction
Regulates: positively regulates Rho protein signal transduction
Aspect: biological process
Evidence codes: IBA biological aspect of ancestor; IEA electronic annotation; ISS sequence or structural similarity

Genes annotated directly (8):
- AKAP13 (A-kinase anchoring protein 13): involved in, IBA; IEA
- ADGRG1 (adhesion G protein-coupled receptor G1): involved in, IEA; ISS
- F2R (coagulation factor II thrombin receptor): involved in, IEA; ISS
- F2RL1 (F2R like trypsin receptor 1): involved in, IBA; IEA; ISS
- ARHGEF3 (Rho guanine nucleotide exchange factor 3): involved in, IBA
- ABRA (actin binding Rho activating protein): involved in, IEA; IBA
- NET1 (neuroepithelial cell transforming 1): involved in, IBA
- RTN4R (reticulon 4 receptor): involved in, IEA; IBA

Genes annotated directly: involved in, IEA (16):
TEK, GPR4, ARHGEF5, PLXNB1, CSNK1A1, FXR1, ARHGEF10, ERBB2, ARRB1, ARHGEF15, ROBO1, APOA1, F11R, SEMA4D, FERMT2, GPR55
